# Kabuki syndrome

Organism: Xenopus tropicalis
Source: Alliance of Genome Resources disease annotations
Evidence codes: IEA electronic annotation

A syndrome characterized by multiple congenital anomalies and mental retardation. Other characteristics include a peculiar facial gestalt, short stature, skeletal and visceral abnormalities, cardiac anomalies, and immunological defects.

Associated genes (2):
- kmt2d (lysine methyltransferase 2D): implicated via orthology, IEA based on KMT2D (Hsa), Kmt2d (Mmu), kmt2d (Dre)
- kdm6a (lysine demethylase 6A): implicated via orthology, IEA based on KDM6A (Hsa), Kdm6a (Mmu)

Identifier: DOID:0060473
Synonyms: Kabuki make up syndrome; Kabuki makeup syndrome; KMS; Niikawa-Kuroki syndrome
Parent terms: is a syndrome; is a vestibular disease; is a hematopoietic system disease; is a Multiple Abnormalities
